Organism: Arabidopsis thaliana
Source: Gene Ontology annotations
Aspect: molecular function
Evidence codes: IBA biological aspect of ancestor; IDA direct assay; IEA electronic annotation; IMP mutant phenotype

Genes annotated directly (3):
- AT2G31810: enables, IBA
- CSR1 (chlorsulfuron/imidazolinone resistant 1): enables, IDA PMID:28522547; IDA PMID:8177214; IEA; IBA
- VAT1 (VALINE-TOLERANT 1): contributes to, IMP PMID:28522547

GO term: acetolactate synthase activity
Catalysis of the reaction: H+ + 2 pyruvate = (2S)-2-acetolactate + CO2. Can also convert 2-oxobutanoate and pyruvate to (S)-2-ethyl-2-hydroxy-3-oxobutanoate.
Identifier: GO:0003984
Parent terms: is a transketolase or transaldolase activity
